# Dyskeratosis Congenita

Organism: Homo sapiens
Source: Comparative Toxicogenomics Database

Marker or mechanism genes (6):
- DKC1 (dyskerin pseudouridine synthase 1): PMID 17785587, 22299032
- GAR1 (GAR1 ribonucleoprotein): PMID 22299032
- NPM1 (nucleophosmin 1): PMID 31570891
- TERC (telomerase RNA component): PMID 17785587
- TERT (telomerase reverse transcriptase): PMID 16247010, 17785587, 18042801
- TINF2 (TERF1 interacting nuclear factor 2): PMID 18252230

Identifier: MESH:D019871
